GO0050806 positive regulation of synaptic transmission
Homo sapiens, miEAA, miRWalk GO mature

microRNAs (11):
- hsa-miR-1-3p
- hsa-miR-10a-5p
- hsa-miR-124-3p
- hsa-miR-155-5p
- hsa-miR-192-5p
- hsa-miR-19a-3p
- hsa-miR-203a-3p
- hsa-miR-215-5p
- hsa-miR-24-3p
- hsa-miR-26b-5p
- hsa-miR-375-3p
